Tuberous sclerosis complex
Homo sapiens, Orphanet rare diseases and associated genes

A rare neurocutaneous disorder characterized by multisystem hamartomas, most commonly involving the skin, brain, kidneys, lungs, eye, and heart, and associated with neuropsychiatric disorders.

Identifier: ORPHA:805
Parent terms: is a Malformation syndrome with hamartosis; is a Disorder with multisystemic involvement and primary lymphedema; is a Genetic skin tumor or hamartoma; is a Genetic mixed dermis disorder; is a Rare disease with autism; is a Neurocutaneous syndrome with epilepsy; is a Rare syndromic intellectual disability without multiple congenital anomalies/dysmorphic syndrome; is a Genetic cystic renal disease; is a Polymalformative genetic syndrome with increased risk of developing cancer; is a Inherited renal cancer-predisposing syndrome; is a Renal ciliopathy; is a Inherited nervous system cancer-predisposing syndrome; is a Mixed dermis disorder; is a Rare skin tumor or hamartoma; is a Rare disorder potentially indicated for kidney transplant

Associated genes (3):
- IFNG (interferon gamma): modifying germline mutation, PMID:12192641
- TSC1 (TSC complex subunit 1): disease-causing germline mutation(s), PMID:20301399
- TSC2 (TSC complex subunit 2): disease-causing germline mutation(s), PMID:20301399
